Organism: Arabidopsis thaliana
Source: Gene Ontology annotations
Aspect: molecular function
Evidence codes: ISS sequence or structural similarity

Genes annotated directly (1):
- MES16 (methyl esterase 16): enables, ISS PMID:18846292

GO term: pheophorbidase activity
Catalysis of the reaction: pheophorbide a + H2O = pyropheophorbide a + methanol + CO2. The reaction occurs in two steps; pheophoridase catalyzes the conversion of pheophorbide a to a precursor of pyropheophorbide a, C-13(2)-carboxylpyropheophorbide a, by demethylation, and then the precursor is decarboxylated non-enzymatically to yield pyropheophorbide a.
Identifier: GO:0035560
Parent terms: is a carboxylic ester hydrolase activity
